Organism: Homo sapiens
Source: Harmonizome dataset GeneRIF Biological Term Annotations
Set type: biological term
Association: gene-biological term associations from literature-supported statements describing functions of genes
Measurement: association by literature curation

Genes (13):
- BSG (basigin (Ok blood group))
- PPIA (peptidylprolyl isomerase A)
- DDIT3 (DNA damage inducible transcript 3)
- STAT3 (signal transducer and activator of transcription 3)
- PPIB (peptidylprolyl isomerase B)
- SLC3A2 (solute carrier family 3 member 2)
- TP53 (tumor protein p53)
- TRPV6 (transient receptor potential cation channel subfamily V member 6)
- MYC (MYC proto-oncogene, bHLH transcription factor)
- FKBP10 (FKBP prolyl isomerase 10)
- EP300 (EP300 lysine acetyltransferase)
- ITGB1 (integrin subunit beta 1)
- ATP1B1 (ATPase Na+/K+ transporting subunit beta 1)

Set: cypb
